cardiac muscle tissue morphogenesis
Rattus norvegicus, Gene Ontology annotations

The process in which the anatomical structures of cardiac muscle tissue are generated and organized.

Identifier: GO:0055008
Synonyms: heart muscle morphogenesis
Parent terms: is a muscle tissue morphogenesis; part of heart morphogenesis; part of cardiac muscle tissue development
Child terms with annotated genes: cardiac muscle tissue growth involved in heart morphogenesis (3); atrial cardiac muscle tissue morphogenesis (9); ventricular cardiac muscle tissue morphogenesis (53)
Aspect: biological process
Evidence codes: IBA biological aspect of ancestor; IEA electronic annotation; ISO sequence orthology

Genes annotated directly (5):
- Mylk2 (myosin light chain kinase 2): involved in, IBA; ISO
- Nkx2-5 (NK2 homeobox 5): involved in, ISO
- Tcap (titin-cap): involved in, ISO
- Ttn (titin): acts upstream of or within, ISO | involved in, IEA; ISO
- Zfpm2 (zinc finger protein, multitype 2): involved in, IEA

Genes annotated directly: acts upstream of or within, ISO (4):
- Actc1 (actin, alpha, cardiac muscle 1)
- Bmp2 (bone morphogenetic protein 2)
- Egln1 (egl-9 family hypoxia-inducible factor 1)
- Xirp2 (xin actin-binding repeat containing 2)

Genes annotated directly: involved in, IEA; ISO (4):
Zfpm1, Notch1, Tbx20, Ankrd1

Further genes annotated to more specific terms (56):
Tgfbr1, Tnni3, Heg1, Pkp2, Ryr2, Tnni1, Ednra, S1pr1, Fkbp1a, Nog, Tgfbr3, Hand1, Foxh1, Smad4, Asz1, Foxc2, Eng, Tnnc1, Naglu, Nrg1, Bcl2l13, Foxc1, Smad7, Ptcd2, Ccm2l,
Rxra, Myl2, Isl1, Chd7, Tnnt2, Pou4f1, Mir195, Dsp, Fgfr2, Ube4b, Wnt2, Hey2, Tgfb1, Ly6e, Lrp2, Tpm1, Myh7, Bmpr1a, Myh6, Col11a1, Myl3, Bmp10, Mybpc3, Sirt6, Hey1,
Pitx2, Dll4, Tgfb2, Med1, Prox1, Rbpj
